microRNA set: UCGCUGC
Species: Homo sapiens
Database: miEAA, miRBase Seed family mature

microRNAs (1):
- hsa-miR-639
